Kinase: MELK (maternal embryonic leucine zipper kinase)
Organism: Homo sapiens
Source: PTMsigDB
Category: kinase substrate sites from in vitro kinase-to-phosphosite screens

Substrates and sites (25):
- RAPGEF1 (Rap guanine nucleotide exchange factor 1): S272
- KDM5C (lysine demethylase 5C): S250
- CPS1 (carbamoyl-phosphate synthase 1): S835
- PPP2R5A (protein phosphatase 2 regulatory subunit B'alpha): S472
- RBMX (RNA binding motif protein X-linked): S317
- ARK2N (arkadia (RNF111) N-terminal like PKA signaling regulator 2N): S67
- MTCL1 (microtubule crosslinking factor 1): S1385
- ABCC1 (ATP binding cassette subfamily C member 1 (ABCC1 blood group)): S800
- RACGAP1 (Rac GTPase activating protein 1): S257
- KIDINS220 (kinase D interacting substrate 220): S453
- RBM14 (RNA binding motif protein 14): S520
- PRRC2A (proline rich coiled-coil 2A): S456
- CALU (calumenin): S69
- FAM53B (family with sequence similarity 53 member B): S167
- EIF5 (eukaryotic translation initiation factor 5): S10
- MELK (maternal embryonic leucine zipper kinase): S225
- HELZ (helicase with zinc finger): S1738
- HSPB1 (heat shock protein family B (small) member 1): S83
- MYO1E (myosin IE): S1002
- FAM120A (family with sequence similarity 120 member A): S417
- CHERP (calcium homeostasis endoplasmic reticulum protein): S904
- RAB11FIP1 (RAB11 family interacting protein 1): S500
- NKRF (NFKB repressing factor): S618
- APC (APC regulator of Wnt signaling pathway): S2468
- LARP1 (La ribonucleoprotein 1, translational regulator): S554
